Organism: Saccharomyces cerevisiae S288C
Source: Saccharomyces Genome Database phenotype annotations

Genes whose perturbation gives this phenotype (181):
- RET2: null, heterozygous diploid, systematic mutation set PMID:24360837
- VPS21 (Rab family GTPase VPS21): null, homozygous diploid, systematic mutation set PMID:24360837
- SEC23: null, heterozygous diploid, systematic mutation set PMID:24360837
- FAF1: null, heterozygous diploid, systematic mutation set PMID:24360837
- ILM1: null, systematic mutation set PMID:27711131
- MNN9: null, heterozygous diploid, systematic mutation set PMID:24360837
- SEC4: null, heterozygous diploid, systematic mutation set PMID:24360837
- PIK1: null, heterozygous diploid, systematic mutation set PMID:24360837
- RIM8: null, homozygous diploid, systematic mutation set PMID:24360837
- YGR122W: null, homozygous diploid, systematic mutation set PMID:24360837
- YBL094C: null, systematic mutation set PMID:27711131
- AYR1: null, heterozygous diploid, systematic mutation set PMID:24360837
- MZM1: null, systematic mutation set PMID:27711131
- TRS65: null, homozygous diploid, systematic mutation set PMID:24360837
- COG3 (Golgi transport complex subunit COG3): null, heterozygous diploid, systematic mutation set PMID:24360837
- YHP1: null, homozygous diploid, systematic mutation set PMID:24360837
- IPT1: null, heterozygous diploid, systematic mutation set PMID:24360837; null, homozygous diploid, systematic mutation set PMID:24360837
- APL5: null, homozygous diploid, systematic mutation set PMID:24360837
- HAL9: null, homozygous diploid, systematic mutation set PMID:24360837
- YLR169W: null, homozygous diploid, systematic mutation set PMID:24360837
- PCT1 (choline-phosphate cytidylyltransferase): null, homozygous diploid, systematic mutation set PMID:24360837
- YPT1: null, heterozygous diploid, systematic mutation set PMID:24360837
- YPT52: null, homozygous diploid, systematic mutation set PMID:24360837
- MDJ1: null, heterozygous diploid, systematic mutation set PMID:24360837
- HUR1: null, homozygous diploid, systematic mutation set PMID:24360837
- VPS5: null, homozygous diploid, systematic mutation set PMID:24360837
- BTS1: null, homozygous diploid, systematic mutation set PMID:24360837
- RAD7 (UV-damaged DNA-binding protein RAD7): null, heterozygous diploid, systematic mutation set PMID:24360837
- YER135C (uncharacterized protein): null, heterozygous diploid, systematic mutation set PMID:24360837
- LAM1 (Lam1p): null, homozygous diploid, systematic mutation set PMID:24360837; null, systematic mutation set PMID:27711131
- VPS74: null, homozygous diploid, systematic mutation set PMID:24360837
- SLM1: null, heterozygous diploid, systematic mutation set PMID:24360837
- GUT1 (glycerol kinase): null, systematic mutation set PMID:27711131
- MSS4 (1-phosphatidylinositol-4-phosphate 5-kinase): null, heterozygous diploid, systematic mutation set PMID:24360837
- IMH1: null, homozygous diploid, systematic mutation set PMID:24360837
- MMF1: null, heterozygous diploid, systematic mutation set PMID:24360837
- SMU2: null, heterozygous diploid, systematic mutation set PMID:24360837
- PHO23: null, systematic mutation set PMID:27711131
- APL4: null, homozygous diploid, systematic mutation set PMID:24360837
- GDH2: null, heterozygous diploid, systematic mutation set PMID:24360837
- YHL005C: null, systematic mutation set PMID:27711131
- VPS13 (membrane morphogenesis protein VPS13): null, homozygous diploid, systematic mutation set PMID:24360837
- FAS1: null, heterozygous diploid, systematic mutation set PMID:24360837
- TUB1: null, heterozygous diploid, systematic mutation set PMID:24360837
- NPR2: null, homozygous diploid, systematic mutation set PMID:24360837
- GGA2: null, homozygous diploid, systematic mutation set PMID:24360837
- TBF1: null, heterozygous diploid, systematic mutation set PMID:24360837
- AKR1: null, systematic mutation set PMID:27711131
- VPS24: null, homozygous diploid, systematic mutation set PMID:24360837
- FYV10 (glucose-induced degradation complex subunit FYV10): null, heterozygous diploid, systematic mutation set PMID:24360837
- RIM101: null, homozygous diploid, systematic mutation set PMID:24360837
- STP22: null, homozygous diploid, systematic mutation set PMID:24360837
- TAF14: null, systematic mutation set PMID:27711131
- YNL296W: null, heterozygous diploid, systematic mutation set PMID:24360837
- CTK3: null, systematic mutation set PMID:27711131
- SRN2: null, homozygous diploid, systematic mutation set PMID:24360837
- YEH2: null, homozygous diploid, systematic mutation set PMID:24360837
- TRX2: null, heterozygous diploid, systematic mutation set PMID:24360837
- APM2: null, heterozygous diploid, systematic mutation set PMID:24360837; null, homozygous diploid, systematic mutation set PMID:24360837
- VAM3: null, homozygous diploid, systematic mutation set PMID:24360837; null, systematic mutation set PMID:27711131
- ERG3: null, classical genetics PMID:27711131; null, systematic mutation set PMID:27711131
- VPS17: null, homozygous diploid, systematic mutation set PMID:24360837
- APM1: null, homozygous diploid, systematic mutation set PMID:24360837
- OPT2: null, systematic mutation set PMID:27711131
- PEP12: null, homozygous diploid, systematic mutation set PMID:24360837
- POR2: null, heterozygous diploid, systematic mutation set PMID:24360837
- ENT5: null, homozygous diploid, systematic mutation set PMID:24360837
- VPS28: null, homozygous diploid, systematic mutation set PMID:24360837
- ACT1: null, heterozygous diploid, systematic mutation set PMID:24360837
- INP53: null, homozygous diploid, systematic mutation set PMID:24360837
- MIL1: null, homozygous diploid, systematic mutation set PMID:24360837
- VPS36 (ESCRT-II subunit protein VPS36): null, homozygous diploid, systematic mutation set PMID:24360837
- YPR050C: null, homozygous diploid, systematic mutation set PMID:24360837
- VPS20: null, homozygous diploid, systematic mutation set PMID:24360837
- RRD1: null, heterozygous diploid, systematic mutation set PMID:24360837
- OSH3: null, heterozygous diploid, systematic mutation set PMID:24360837; null, homozygous diploid, systematic mutation set PMID:24360837; null, systematic mutation set PMID:27711131
- APM3 (Apm3p): null, homozygous diploid, systematic mutation set PMID:24360837
- VHC1: null, heterozygous diploid, systematic mutation set PMID:24360837; null, homozygous diploid, systematic mutation set PMID:24360837
- YCK3: null, homozygous diploid, systematic mutation set PMID:24360837
- LAT1: null, systematic mutation set PMID:27711131
- SUR1: null, heterozygous diploid, systematic mutation set PMID:24360837; null, homozygous diploid, systematic mutation set PMID:24360837
- MON2: null, heterozygous diploid, systematic mutation set PMID:24360837
- LAA1: null, homozygous diploid, systematic mutation set PMID:24360837
- TRS33: null, homozygous diploid, systematic mutation set PMID:24360837
- GCD10: null, heterozygous diploid, systematic mutation set PMID:24360837
- VPS29: null, homozygous diploid, systematic mutation set PMID:24360837
- RIM13: null, homozygous diploid, systematic mutation set PMID:24360837
- SAC7 (GTPase-activating protein SAC7): null, homozygous diploid, systematic mutation set PMID:24360837
- PSF3: null, heterozygous diploid, systematic mutation set PMID:24360837
- GPI14: null, heterozygous diploid, systematic mutation set PMID:24360837
- RPN13 (proteasome regulatory particle lid subunit RPN13): null, heterozygous diploid, systematic mutation set PMID:24360837
- RRN10: null, systematic mutation set PMID:27711131
- ARF1: null, heterozygous diploid, systematic mutation set PMID:24360837; null, homozygous diploid, systematic mutation set PMID:24360837
- BIG1: null, heterozygous diploid, systematic mutation set PMID:24360837
- NPR3: null, homozygous diploid, systematic mutation set PMID:24360837
- SWA2 (auxilin-like protein SWA2): null, homozygous diploid, systematic mutation set PMID:24360837
- BRO1: null, homozygous diploid, systematic mutation set PMID:24360837
- VPS45: null, heterozygous diploid, systematic mutation set PMID:24360837
- MCH5: null, systematic mutation set PMID:27711131
- YND1: null, homozygous diploid, systematic mutation set PMID:24360837
- PFK26: null, heterozygous diploid, systematic mutation set PMID:24360837
- PEP7: null, homozygous diploid, systematic mutation set PMID:24360837
- PRM5: null, heterozygous diploid, systematic mutation set PMID:24360837
- YIL012W: null, heterozygous diploid, systematic mutation set PMID:24360837
- CAP1: null, homozygous diploid, systematic mutation set PMID:24360837
- CKA2: null, homozygous diploid, systematic mutation set PMID:24360837
- DCR2 (phosphoprotein phosphatase): null, homozygous diploid, systematic mutation set PMID:24360837
- VAM7: null, homozygous diploid, systematic mutation set PMID:24360837; null, systematic mutation set PMID:27711131
- VAM6: null, homozygous diploid, systematic mutation set PMID:24360837; null, systematic mutation set PMID:27711131
- YKL136W: null, homozygous diploid, systematic mutation set PMID:24360837
- YJL135W: null, homozygous diploid, systematic mutation set PMID:24360837
- VPS27: null, homozygous diploid, systematic mutation set PMID:24360837
- GVP36: null, homozygous diploid, systematic mutation set PMID:24360837
- LCL1: null, homozygous diploid, systematic mutation set PMID:24360837
- THS1 (threonine--tRNA ligase THS1): null, heterozygous diploid, systematic mutation set PMID:24360837
- VPS8: null, homozygous diploid, systematic mutation set PMID:24360837
- CRD1: null, systematic mutation set PMID:27711131
- AEP1: null, systematic mutation set PMID:27711131
- TRS20: null, heterozygous diploid, systematic mutation set PMID:24360837
- APL2 (Apl2p): null, homozygous diploid, systematic mutation set PMID:24360837
- XBP1: null, heterozygous diploid, systematic mutation set PMID:24360837
- ENT3: null, homozygous diploid, systematic mutation set PMID:24360837
- SVF1: null, heterozygous diploid, systematic mutation set PMID:24360837; null, homozygous diploid, systematic mutation set PMID:24360837
- APS1: null, homozygous diploid, systematic mutation set PMID:24360837
- ERD1: null, homozygous diploid, systematic mutation set PMID:24360837
- SEC7: null, heterozygous diploid, systematic mutation set PMID:24360837
- MUP3: null, heterozygous diploid, systematic mutation set PMID:24360837
- DFG16: null, homozygous diploid, systematic mutation set PMID:24360837
- SET6: null, heterozygous diploid, systematic mutation set PMID:24360837
- TRS85: null, homozygous diploid, systematic mutation set PMID:24360837
- SYN8 (syntaxin): null, homozygous diploid, systematic mutation set PMID:24360837
- SNX3: null, homozygous diploid, systematic mutation set PMID:24360837
- PRM4: null, systematic mutation set PMID:27711131
- YLR171W: null, homozygous diploid, systematic mutation set PMID:24360837
- APS3: null, homozygous diploid, systematic mutation set PMID:24360837
- FPS1: null, homozygous diploid, systematic mutation set PMID:24360837
- VPS38: null, homozygous diploid, systematic mutation set PMID:24360837
- VPS35: null, homozygous diploid, systematic mutation set PMID:24360837
- CCZ1: null, homozygous diploid, systematic mutation set PMID:24360837
- YDR509W: null, heterozygous diploid, systematic mutation set PMID:24360837
- APL6: null, homozygous diploid, systematic mutation set PMID:24360837
- CTR9: null, systematic mutation set PMID:27711131
- PHO80: null, homozygous diploid, systematic mutation set PMID:24360837
- ATP10: null, systematic mutation set PMID:27711131
- MON1: null, homozygous diploid, systematic mutation set PMID:24360837; null, systematic mutation set PMID:27711131
- ROT1: null, heterozygous diploid, systematic mutation set PMID:24360837
- PEP8: null, heterozygous diploid, systematic mutation set PMID:24360837; null, homozygous diploid, systematic mutation set PMID:24360837
- TIM54: null, heterozygous diploid, systematic mutation set PMID:24360837
- VPS30: null, homozygous diploid, systematic mutation set PMID:24360837
- VPS3: null, homozygous diploid, systematic mutation set PMID:24360837
- SNF8: null, homozygous diploid, systematic mutation set PMID:24360837
- LCB3: null, homozygous diploid, systematic mutation set PMID:24360837
- MNN10: null, heterozygous diploid, systematic mutation set PMID:24360837
- VPS52: null, heterozygous diploid, systematic mutation set PMID:24360837
- KES1: null, homozygous diploid, systematic mutation set PMID:24360837
- RIM21: null, homozygous diploid, systematic mutation set PMID:24360837
- YPT7: null, homozygous diploid, systematic mutation set PMID:24360837
- ELO2: null, homozygous diploid, systematic mutation set PMID:24360837; null, systematic mutation set PMID:27711131
- HOI1 (lipid homeostasis maintenance protein HOI1): null, heterozygous diploid, systematic mutation set PMID:24360837
- RIM20: null, homozygous diploid, systematic mutation set PMID:24360837
- YJL175W: null, systematic mutation set PMID:27711131
- RPS24B: null, heterozygous diploid, systematic mutation set PMID:24360837
- YIL165C: null, heterozygous diploid, systematic mutation set PMID:24360837
- MRX6: null, homozygous diploid, systematic mutation set PMID:24360837
- VPS41: null, homozygous diploid, systematic mutation set PMID:24360837; null, systematic mutation set PMID:27711131
- LAF1 (Laf1p): null, heterozygous diploid, systematic mutation set PMID:24360837; null, homozygous diploid, systematic mutation set PMID:24360837
- VPS9: null, homozygous diploid, systematic mutation set PMID:24360837
- VAM10: null, homozygous diploid, systematic mutation set PMID:24360837
- POT1 (acetyl-CoA C-acyltransferase): null, heterozygous diploid, systematic mutation set PMID:24360837
- TCA17: null, homozygous diploid, systematic mutation set PMID:24360837
- YBL065W: null, homozygous diploid, systematic mutation set PMID:24360837
- SRO9: null, heterozygous diploid, systematic mutation set PMID:24360837
- CLC1: null, heterozygous diploid, systematic mutation set PMID:24360837
- RCE1: null, homozygous diploid, systematic mutation set PMID:24360837
- HRB1: null, heterozygous diploid, systematic mutation set PMID:24360837
- ANP1: null, heterozygous diploid, systematic mutation set PMID:24360837
- SMF1: null, homozygous diploid, systematic mutation set PMID:24360837
- MAK10: null, homozygous diploid, systematic mutation set PMID:24360837
- YML090W: null, systematic mutation set PMID:27711131
- GCS1: null, homozygous diploid, systematic mutation set PMID:24360837
- SUR2: null, homozygous diploid, systematic mutation set PMID:24360837

Phenotype: resistance to chemicals: decreased (nigericin)
Parent terms: is a resistance to chemicals: decreased
